Organism: Rattus norvegicus
Source: Rat Genome Database disease ontology annotations
Evidence codes: ISO sequence orthology

Genes annotated directly (1):
- Pten (phosphatase and tensin homolog): ISO from ClinVar PMID:21720365

Disease: ovarian mucinous neoplasm
An ovary epithelial cancer that is characterized by the presence of mucin.
Identifier: DOID:6067
Synonyms: malignant ovarian mucinous neoplasm; mucinous tumor of ovary; ovarian mucinous tumor
Parent terms: is a ovary epithelial cancer
